# Creatine

Organism: Homo sapiens
Source: Harmonizome dataset HMDB Metabolites of Enzymes
Set type: metabolite
Association: protein-metabolite associations by manual literature curation
Measurement: association by literature curation

Genes (10):
PRRX1, ID3, GAMT, SLC22A5, CKMT1A, CKMT2, CKM, GATM, CKB, SLC6A8

Link: http://www.hmdb.ca/metabolites/HMDB00064
